ZNF689 (zinc finger protein 689)
Homo sapiens, ChEA3 tissue library, breast

Content: genes co-expressed with the factor in samples of this tissue

Co-expressed genes (300):
RP4-562J12.1, DPEP3, DUSP8P2, CTD-2555K7.3, IMP3P1, POM121L10P, AC068831.12, OR7A18P, RPSAP34, OR2P1P, RP5-998G20.1, IZUMO1R, FGFR3P1, DMRTB1, U51561.1, KRT8P19, RP11-345P4.11, C10orf62, ACTL7B, ACNATP, AC093166.2, CLRN2, CICP7, RP11-20P5.2, AC114814.2,
R3HDM4, MTND2P17, SHC1P1, GAPDHP45, NPAP1P6, PURA, MRPS21P2, OR51S1, GYG1P1, RPSAP66, NYX, TMEM17, SPMAP1, AC138035.3, PEAK3, RP1-159M24.1, AC002523.1, OR10H1, RP1-169K13.3, OR2L1P, FGF6, GNAT1, ECM1P2, MARK2P17, IL17B,
ZNF555, UGT2A2, GLUD1P3, OR4B1, LY6L, OR4A4P, BMS1P8, SLC4A9, DRD3, KRT74, NUS1P3, FATE1, ADAMTSL1, AC097523.1, UBBP3, PHOX2B, RP11-548K12.7, DMC1, CH507-236L23.5, RP11-963H1.1, CAPZA3, TAAR2, RP11-351O2.2, AC062016.2, SLC25A36P1,
RPL34P29, IFNA10, GLTPD2, LA16C-60H5.7, RP11-570J4.2, SERPINA2, AC104131.1, LGI3, AC006022.4, POU5F1P6, AC006130.4, GGTA2P, RP13-672B3.5, TMEM229A, BCAR1P2, KRTAP4-5, OR4G4P, AC111200.7, KRTAP10-3, GAPDHP23, TAS1R2, LHFPL1, RP11-420L9.2, OR6J1, HMGB3P7,
IFNLR1, RP11-959I15.1, PLPP4, DAGLB, NTSR2, RP11-344N17.6, SPATA31F2P, RP11-548K12.6, RP11-424C20.2, OR1A1, RP11-6B19.3, RUFY3, AF238378.7, RP11-29B11.5, LCN9, RP11-417B4.3, KRTAP5-5, KRT27, ASIC2, POM121L4P, MPC1L, IGHVII-78-1, SLAMF1, RRP7A, TNRC18P2,
REG1B, CICP19, CST13P, ALG1L15P, CDNF, TMEM235, MAG, RP11-810H18.1, HIGD1AP14, RP11-395C3.1, AC013399.3, GPR83, RP11-457I16.4, MAGEA10, KIR2DL2, MTCO1P52, NR1H3, CTDP1, RP11-116B19.2, SALL4P6, KRTAP4-1, ZAN, CBFA2T2, RIBC1, OR2T27,
GAPDHP21, AQP2, RBM8B, AC104308.2, OR52B6, DNAJB1P1, SERPINH1P1, PRSS36, TRIM24, ADAD1, RP11-1360M22.2, TMEM97P1, SFPQP1, OR4A42P, FKBP11, RFKP2, RPL18AP16, GLUD1P2, IL3, RPSAP15, DENND1C, AC005722.4, GRAMD4P6, ATOH7, AC010240.3,
TEX55, RP11-492D6.3, ATP4A, BPIFB4, DUSP8P1, GLT6D1, RP11-368P15.1, MRGPRX3, PTP4A1P3, RPP25L, SSTR4, IMP3, OR2L2, RP11-335G20.7, CD2, GOLGA2P4, IFT46, PGA5, CCN6, R3HDML, HMGN1P2, IGKV2D-18, NKX2-3, FOXP3, CTC-295J13.3,
SIGLEC12, CCDC12, CLUHP3, KCNT2, LIPM, OR7A1P, GAPDHP48, RP11-356C4.6, RP13-444K19.1, MUC17, AL022345.10, RP11-24M17.5, RP13-93L13.2, OR8G1, RP11-267M23.6, RP11-404G16.2, CRLF2, CAPN14, LL22NC03-80A10.6, HNRNPA1P39, CACTIN, KLF2P1, CTD-2200P10.1, RP11-146E13.5, TTBK1,
AC009518.2, AF196972.4, ZFYVE21, NF1P12, SF3B5, ZMYND15, SMAD4, AC005336.5, TOMM40L, MNX1, OR2A7, OR7E158P, SNX18P9, HLA-J, SSX6P, SSTR5, DEFA5, PDE4C, RP11-409K20.7, ATRIP, DMRTA2, DXO, MROH7-TTC4, EPC1, HYPK,
VRTN, OPN4, PRR13P3, TRAPPC2L, IGLC6, GBX2, NKX2-6, MTCO2P9, RP11-791G16.4, CTD-2160D9.1, EMC3-AS1, ZNF415, MYLKP1, OR51H2P, SH3BP5, OR6C2, RP11-556O9.3, HSD3BP1, KIF4CP, RP11-439M15.1, SETP4, SLC25A6P1, ERICH4, CSF2RB, HRH2,
TRIM49D2, ZSCAN5B, MEP1AP4, CRYGEP, POU2F3, RPSAP40, CTBP2P2, OR2A5, POM121L6P, FOXL2, ZSCAN20, OR10H2, RP13-279N23.2, ULBP2, KIR2DP1, HNRNPA1P70, MRPL38, CDKL4, CRYGN, ZNF428, BCRP3, MUC22, RP11-480N24.4, IGHVII-53-1, ZNF274
